Organism: Homo sapiens
Source: MSigDB 2026.2.Hs, Human Phenotype Ontology

Members (101):
NEK9, ATP1A3, HPCA, PRDX3, ANO3, KMT2B, ACTA1, GNE, FLI1, UGGT1, B3GALT6, GRIK2, FUS, TBP, RNU2-2, KIF21A, COL25A1, ALG9, AFG3L2, NAXE, PPP2R5D, TRPV4, TSPOAP1, NAA10, SPTLC2,
GDF3, TARDBP, VPS16, COL6A1, COLEC11, COL6A3, SYNE1, TUBB3, PHLDB1, PNKD, KCNK3, PCGF2, MAPT, ERLIN1, TRPM3, KCNC3, THAP1, TUBB4A, PHOX2A, SUPT16H, SPTLC1, SYNGAP1, CACNA1A, TUBA1A, GNAL,
ZNF142, PRKAR1B, ATP13A2, RNF170, KIF1C, UBQLN2, VPS13D, SIGMAR1, IMPDH2, SCP2, SGCE, ALS2, DDC, KDM6B, COX18, TRMT2B, HK1, TGFB2, KCTD17, DRD2, CDK10, TOR1A, KCNN2, COL12A1, MYF5,
CIZ1, ROBO3, CP, COL6A2, MYT1L, FOXP2, CEP85L, COX20, MEOX1, GDAP2, NKX6-2, PRRT2, ITGA7, SPTBN1, TMEM151A, PGBD5, SOX10, GCH1, VPS11, NR4A2, GDF6, SPG11, PRKRA, TUBB2B, SORD,
TGM6

Gene set: HP_ABNORMAL_MORPHOLOGY_OF_THE_MUSCULATURE_OF_THE_NECK
Abnormal morphology of the musculature of the neck. An abnormality of the neck musculature. [https://orcid.org/0000-0002-0736-9199]
Exact source: HP:0011006
